# ATP-activated inward rectifier potassium channel activity

Organism: Xenopus laevis
Source: Gene Ontology annotations
Aspect: molecular function
Evidence codes: IEA electronic annotation

Enables the transmembrane transfer of a potassium ion by an inwardly-rectifying voltage-gated channel, where the inward rectification is due to a voltage-dependent block of the channel pore by ATP. An inwardly rectifying current-voltage relation is one where at any given driving force the inward flow of K+ ions exceeds the outward flow for the opposite driving force.

Genes annotated directly: enables, IEA (4):
kcnj21.L, kcnj21.S, kcnj8.L, kcnj8.S

Identifier: GO:0015272
Parent terms: is a inward rectifier potassium channel activity
